Curated Gene Ontology annotations of one organism
Evidence codes: ISS sequence or structural similarity

mitochondrial inner membrane (cellular component, GO:0005743)
- MT-CYB (Cytochrome b): located in, ISS

Organism: Amazilia tzacatl
